Organism: Canis lupus familiaris
Source: Gene Ontology annotations
Aspect: biological process
Evidence codes: IBA biological aspect of ancestor; IEA electronic annotation

Genes annotated directly (1):
- LACC1 (laccase domain multifunctional purine nucleosidase 1): involved in, IBA; IEA

Further genes annotated to more specific terms (37):
ACTN3 ANTKMT ATP5IF1 ATPSCKMT BEND3 CBFA2T3 DNAJC30 EP300 FLCN HDAC4 HIF1A INS JMJD8 MACROH2A1 ME2 MLXIPL NCOR1 NUPR1 OGT PARP1 PFKFB1 PID1 PPP2CA PRKACA PRKAG1
PRKAG2 PRKAG3 PRXL2C PSEN1 SIRT6 SLC2A6 SPHK2 TIGAR TRIM63 TSPO VCP ZBTB7A

GO term: regulation of purine nucleotide metabolic process
Any process that modulates the frequency, rate or extent of purine nucleotide metabolic process.
Identifier: GO:1900542
Synonyms: regulation of purine nucleotide metabolism
Parent terms: is a regulation of nucleotide metabolic process
Regulates: regulates purine nucleotide metabolic process
Child terms with annotated genes: regulation of purine nucleotide catabolic process (25); regulation of purine nucleotide biosynthetic process (8); negative regulation of purine nucleotide metabolic process (15); positive regulation of purine nucleotide metabolic process (6); regulation of NADP metabolic process (2); regulation of NAD metabolic process (1); regulation of ATP metabolic process (35)
